Gene list: abnormality of metabolism/homeostasis
Species: Homo sapiens
Database: Harmonizome dataset GWASdb SNP-Phenotype Associations
Link: http://jjwanglab.org/gwasdb/gwasdb2/gwasdb2/go_trait/HP:0001939
Set type: phenotype
Association: gene-phenotype associations by manual GWAS curation
Measurement: genetic association by data aggregation from genome-wide association and other genetic association studies

Genes (1639):
UNC119B, FADS1, TMEM258, FADS2, MYRF, ALMS1, FEN1, ACADS, PYROXD2, RAB3IL1, UGT1A10, LIPC, FADS3, HECTD4, ACADL, GPAA1, PKD2L1, GCKR, CPS1, SERPINA1, NALF1, SLC9A9, TRIM4, SCD5, NKAIN3,
TNFSF13B, PNPLA3, GLS2, RAB3GAP1, OPCML, GTF2IRD1, ERBIN, HPS1, OXR1, SLC2A9, CMTM8, DAGLA, CYP4A11, RBMS2, SPRYD4, STK32B, LOC339622, TSEN2, TTC39B, CETP, KLHL14, AQP9, LACTB, PCIF1, ZNF335,
G6PC2, APOE, APOC1, SLC22A1, PPID, CYP4F2, PLTP, DGCR5, SLCO1B1, SLC1A4, OFCC1, BEST1, HMGCR, HPS5, APOA5, FTH1, FUT2, ACE, GCK, UGT1A6, ZPR1, BUD13, SLC7A6, NCAM1, KLKB1,
APOB, NECTIN2, TOMM40, CLCN6, BICD1, PDXDC1, PDSS2, UGT1A7, VPS37C, SLC22A4, CLTCL1, MTHFR, ABCB11, REV3L, PON1, CCDC154, SLC25A1, DOCK7, ZFR2, RPLP0P2, CELF2, LDLR, PKD1L3, PHGDH, ELOVL2,
PMFBP1, TAT, SLC16A10, AMN1, SLC16A9, SNX17, AP1G1, APOC3, PHLPP2, CD5, KANSL1L, ESRRG, SLC14A2, KSR2, HPR, APOA1, IVD, ADAM10, FRMD4A, DHX38, PPM1K, MARVELD3, CD6, SYT7, SLC12A1,
MLXIPL, TRPM1, TEKT5, CTNND2, LPL, BCAS1, BAZ1B, TBL2, MYO1E, SSBP3, AKR1C3, RRN3, PTPRD, LOC100132529, GPN1, RPS11, HOGA1, IST1, GRIP1, SHOC1, ZNF512, SPATA31H1, BCL6B, UGT1A8, PF4,
ZNF821, ATXN1L, KNOP1, ITPKB, WNK1, NTAN1, CELSR2, OLAH, MID1, DLG4, UGT1A3, SPINT4, PLEKHA6, BCL7B, USP1, MMP9, MINDY2, DNAJB3P, SLC60A2, CPT1A, DNTTIP1, UST, SYNPR, SLC37A3, TIMELESS,
TM4SF5, RBFOX1, ZNF91, CAMTA1, FZD9, ELP5, TRAF3IP2-AS1, ADAMTS3, ARHGEF6, LOC100128028, EXT1, RNF111, NEGR1, MRPL33, CEP350, RFC5, PRAMEF12, TGM4, GALNT18, CHD6, MIP, MTNR1B, ABCA1, PAPPA, ARID1B,
SLAMF1, F12, PRKCE, CLEC3B, PSRC1, BABAM2, TTC4, CAMK2B, NOX4, ITPR2, GABRB3, EDC4, SLC6A12, SCARA5, ABO, MYL1, C1orf167, PCDHA9, GALNT2, NR1H3, DNM3, THRB, FTO, DMGDH, ACKR1,
SLC39A11, SLC22A3, LAMA1, MLEC, ANKRD30A, ATXN7L3, COL9A1, SPPL3, PIK3C2G, FCMR, CADPS, BMAL2, PIGR, ANKLE2, TBC1D9, LRRC8C, LOC728755, RSPO3, UAP1, RALYL, GLDN, RAB5C, ST6GAL1, KCNJ1, ZBTB38,
VWA2, DGKB, SEPTIN14, GRID1, WDR72, CERS6, HAO1, NLGN1, LOC100505710, DPCD, LMBRD2, ANKS1B, PPARGC1A, RGL1, SIM1, NELL1, TNFSF18, SYNE1, GRM5, PLAA, IL24, CPEB1, TSGA10, MRPL30, RREB1,
PMPCA, DPYD, NGDN, ABAT, MORC1, FARP1, LOXL2, PPP4R3B, LOC157273, CSMD1, STK4, DAAM2, ATP9B, BBS9, ST14, PTPRG, BMP6, NPPA, LTA4H, LOC400706, EHHADH, CTIF, ZBTB20, AP3B2, DGKD,
CNTNAP2, AGBL1, PRKN, AMPD3, NAV1, LOC100287290, SEMA5A, BACH2, SLC17A5, YME1L1, CDKAL1, HCK, MAGI2, MSH3, IGSF5, SHC4, SORCS2, ABCA13, PHF2P1, ZMAT4, ZP1, MYO6, CYP4F3, MYH15, CHST11,
NRG1, OPN5, LOC339166, INPP4B, PIP5K1B, HERC1, TSHZ2, UGGT1, CGNL1, RADIL, ALK, PLD1, CNIH3, ST6GALNAC2, FBXL22, LRP1B, LPA, PDE4D, CRACDL, CYP4V2, GPC5, TFAP2B, ATP2B2, HLA-DRA, SV2B,
PANK1, FGF12, GIT2, TCF7L2, AGXT2, NAALADL2, DRC1, EFCAB11, ALDH1L1-AS2, MYO9A, CCSER1, VGLL4, KIF13B, SMG6, CACNB2, HERPUD1, TPD52, GGT1, DIRC3, NRXN1, PAX6-AS1, PCSK5, GARNL3, CCND3, NCOA2,
EMP2, FLJ33534, PKMYT1, RAB10, SENP8, ROBO2, ADAM12, PIEZO2, CSMD2, C4orf17, GRAMD2A, WWOX, CRTAC1, COL4A3, HLA-DQB1, HNF1A, TSBP1, CDH13, SUGP1, INS, FAM107B, MROH2A, VKORC1, HLA-DQA1, RSU1,
ITIH5, ABCG8, ITIH2, CAMK1D, SHBG, UGT1A1, C6orf47, NOTCH4, LUC7L, PRRC2A, SLC22A12, ARAP1, NRXN2, PPT2, HLA-DQB2, MADD, BAG6, HSPA1L, TNXB, GC, SH2B3, PCSK9, RNF5, TMPRSS6, GTF2H1,
VWA7, TAP2, MICB, HLA-DOB, HSPA1B, CASR, CFB, HFE, WHR1, C2, MSH5, ABCG2, SLC44A4, APOM, CYP2C9, G6PD, BTNL2, HBB, NUP93, PSKH1, ALPL, DDX39B, TNFRSF13B, SIK3, JMJD1C,
GLIS3, HNF4A, RCL1, FUT6, LDAH, PSMD3, TF, KCNQ1, CMIP, UGT1A4, F7, IL6R, DSCAML1, GP1BA, MARCHF8, PRKAG2, ADCY5, ADIPOQ, GPLD1, ALDH2, SLC30A8, UBE2L3, THPO, PCSK1, TRPM3,
SELENBP1, PTPRT, RYR2, RORA, IL2RA, CLEC16A, GRIK2, TIMM23, DNAH11, RYR3, CCDC162P, MUC1, SYCP2L, PCSK7, MACROD2, CDK6, TOP1, PEPD, PDE10A, ST3GAL4, TFR2, HBA1, DENND4A, TMEM79, KIF26B,
OR51B5, CUBN, POLR1HASP, MACO1, STX4, LRP2, DOCK4, BRAP, PTPRN2, ZNF664, ZNF664-FAM101A, PAFAH1B2, SGCZ, ASIC2, SAMM50, SYNE2, SCARB1, PLA2G3, MTARC1, MICA, OR51F1, COBLL1, GPAM, SIDT2, NUTF2, ABCG5,
RPS26, PTPN2, DLG2, XPO7, TERT, MMP26, FUT8, TYMP, NPC1L1, PLXNA4, DOK7, ADRA1A, LARGE1, PSMA4, TNFSF13, CNTN5, TRDMT1, LRRC4C, SHROOM3, LOC100507389, F2, NTM, TMEM132D, LZTR1, CERS4,
LEPR, TENM4, CRP, EDN1, CNTN4, CD36, NADSYN1, ST6GALNAC3, ERBB3, ASTN2, MAML2, JPH3, LRRTM4, APOC4, PIGQ, RAB6B, NPAS3, IGF2BP2, EPHA6, FCER1A, PLG, CNTN1, NVL, SKIC2, LUZP2,
SETBP1, CDKN2B-AS1, ITGA4, CPLX2, PKD1L2, DPEP2, ZC3H3, CACNA1C, AGPAT1, GALP, COL4A2, LTBP1, MAGI1, LY6G6C, PTPRM, SLIT3, NCAPH2, MGAT3, GPANK1, DNAJC6, CCT2, EPO, MMP25, SERPINE1, LRPAP1,
PBX4, CBS, DAB1, JAKMIP1, USH2A, NCOR2, NAV2, TRAPPC9, LOC646736, ZNF101, BTN2A1, IFIH1, GMIP, PLA2G7, DOCK6, ATP2B4, IGF2, FAM13A, RUNX1, NRG3, SLC17A1, SLIT2, CSTA, USP40, RELN,
C12orf43, HKDC1, COL13A1, GPC6, MTHFD1L, RGS7, PLEC, FMNL2, PSMB4, LDHA, MECOM, OASL, SCUBE1, CNTNAP5, PLXDC2, USP24, SLC17A3, SLC39A8, AFF1, KCNQ5, CUL9, LPAL2, STX1B, SBF1, DNER,
HPN, TP53, ELMO1, ZNF668, NALCN, VOPP1, LMO7, KCTD10, DCHS2, CUX2, FSTL4, FAM234A, CSNK1G3, TRPS1, UHRF1, CNTNAP4, SLC24A3, PDE3A, ARL15, MAEA, TSPAN9, SMARCB1, PARD3B, CERT1, KIAA1217,
ERBB4, MIR22HG, CYP2R1, SRPRB, CTSH, TENM2, RNF150, CACNA2D3, RBMS3, UNC5C, BMAL1, SHANK2, BACE2, ZBTB16, SYN3, SLC44A3, INSR, KDM4C, ATP10D, PITRM1, NCK2, KIAA0825, KCNIP4, FRMD5, FHIT,
GATAD2A, SPARC, PRICKLE2, COL19A1, LPP, FRK, SLC25A27, ACSS1, SLCO1B3, ACOXL, CHN2, PFKP, ST3GAL1, ANO2, VLDLR, PPARG, SGSM2, TNRC6B, PLA2R1, PPCDC, OSGIN1, LARGE2, MATN2, SAA1, MAML3,
MYO3B, TCF25, MARCHF1, GABBR2, LVRN, PRKG1, IL13, PABPC4, TDRD6, PCDH9, ATF6, BRCA2, MARCHF10, PRSS8, KAT8, ZNF646, PHACTR2, NFASC, CST2, SMYD3, CXCL12, TAFA2, PALM2AKAP2, NAA25, SPAG16,
LTBP2, MAST2, BCKDK, GRK5, SYT17, NBPF3, SOX5, SLC8A3, POU6F2, EMC8, TMEM229B, DOCK1, ANKS1A, N4BP2, SEZ6L, DNAJC13, HRH4, ADAMTS9-AS2, TFRC, ABCA8, CNTLN, CNTN6, AHCYL2, OSBPL3, ARHGAP22,
LAMB1, HDAC4, VWF, CTLA4, MYO16, RBM47, MSRA, CYP39A1, PLEKHA7, STARD3, MSI2, SYT9, HIVEP3, ANK2, ILF3, SGF29, EFCAB13, VPS13C, SMARCA4, GRM1, FGF21, ARHGEF7, ISM1, NR1I3, TAGLN,
MUCL3, TPM4, CDH11, ATXN1, EHMT2, HLA-DQA2, C6orf15, BRD2, DNAJC27, TCF19, HCP5, KPNA1, TIMP2, TAF4, ZAN, SYT1, ZNF804A, MAP7, PCDH15, GRID2, LDHC, CMTM6, DIDO1, CPNE4, POMGNT2,
HNF1B, FAM163A, SPTBN4, PPARA, CARS1, THOC5, NKAIN2, KIF16B, PDE1C, PRR11, SBF2, AKAP6, ALDH1L1, AGBL4, ITGA9, PLXNC1, AP3S2, KIRREL3, SORBS1, SETD1A, AGER, ERGIC1, ZFAND3, CORIN, BORCS8-MEF2B,
LAMA3, NLRP3, ALMS1P1, GPSM3, PRMT7, KCNMA1, ITPK1, TOM1, MGAT5, ERC2, FAM162A, DLGAP1, PRKCQ, TAP1, SNX13, SNX29, CCDC6, MNAT1, TTC7B, EMSY, NUP210, DDX54, QSOX1, DAGLB, BAALC,
COL27A1, GABRA4, NYNRIN, MS4A3, TEK, ADGRL3, PALLD, FOXP1, LOC100294145, FUT7, ENOX1, FMN1, KCNJ11, PAMR1, HLA-DPA1, CERS3, SMYD2, NRXN3, TDRP, HLA-C, WDR1, ARVCF, TRIM31, HLA-B, LRRC3B,
MMAB, FFAR4, NTN1, MAN2A1, MALRD1, TRPM6, BLTP3A, TLE2, LMO1, CDH23, ZNF827, CRY2, TFF1, SERPINF2, GABRG3, WNK2, IGF1, RIMS2, SNTG1, SRPK2, LOC643542, ZNF626, GPM6A, CEP89, RASGRP1,
PINX1, IRF5, HS6ST3, SNORD48, ITGAL, ABCC8, FLOT1, FUS, CD68, TNFRSF8, TLL1, PDLIM5, MBOAT1, PPM1H, PRKCA, MAPKAP1, LIMCH1, PDZD2, MIR31HG, NUCKS1, ZKSCAN8P1, ZNF483, NFATC2, ADGRD1, MAP3K4,
FAM107A, CPVL, TBC1D14, STAB2, CR1L, MYB, MCCC2, JAZF1, GLI3, PSORS1C1, THADA, TTC27, SRGAP1, LYRM4, BCKDHB, PARP9, SULF1, CAPZB, ANK1, ETV6, KLF12, COL23A1, DSCAM, CNEP1R1, KCNQ3,
RGS6, SH3BP4, IRAG2, BIN1, PPARGC1B, HCG18, GNL3, MEIS1, F13A1, LIMK2, FRY, EIF2AK1, LINGO2, FBXL17, WIPI1, STAC, PCSK2, PRKD1, KDSR, PKHD1, ABHD16A, HCG9, NCALD, FPR3, PBRM1,
SHISA6, MYH9, WLS, SPTA1, KMT5B, FYB2, THSD7A, CSMD3, LOC100287329, SNED1, ARMC8, POU5F1, ITPR1, MDGA2, PID1, NCKAP5, COL26A1, CDH4, DLGAP2, ADGRB3, MUC22, LOC100506403, SPTBN5, ABCA4, MUC21,
CHODL, PSD3, CREB5, PML, WFS1, TMEFF2, FOXN3, VIT, KALRN, IL2, BLTP1, EXOC3L4, APOA4, TMPRSS15, GSK3B, SELE, SLC12A3, GRM7, GSDMB, C12orf60, POLK, RPS6KA2, NCAN, LCT, ITGAM,
NR5A2, SLC16A13, SLC2A2, PACRG, TPRG1, CTNNA3, WDR81, FGF14, SVIL, HLA-DPB1, NIBAN1, SRGAP3, SLC26A9, NETO1, MYO5B, RFK, KCNJ6, ECT2L, DAPK1, RNF39, SV2C, NT5DC1, TP63, CA10, SLC8A1,
DTNA, PHACTR1, AFF3, MIX23, IGSF21, EFR3B, ABCC4, MEGF11, VEPH1, PDGFC, CACNA2D1, STAT6, AKR1C4, GCNT1, GRIN3A, ATP10A, DPYSL2, COL11A2, CFAP45, BNC2, PRLR, BCL2, HHAT, AVEN, PHLDB1,
SETD2, VMP1, ABCC1, GIPR, PEBP4, ABCF1, IQCJ, IGF1R, PPP2R2B, ANKRD31, FBXO32, CADM1, HHLA2, NEDD4L, KCNK16, PCNX2, BCO2, YAP1, MYOM1, PVT1, SAMD12, SEPTIN9, SKAP2, LINC00578, SBNO1,
CPEB3, EHBP1, CACNA1I, CA1, SHISA9, MAGI3, PSORS1C3, THSD4, RETN, CYP24A1, RBM5, ANKRD28, MTMR3, CCDC88C, EXD3, ATL1, VAV2, FCRL3, SPTY2D1, SIRPG, APOH, TCERG1L, POU2F3, RBMS1, CLSTN2,
PROS1, SPMIP4, SLC22A2, NFATC3, SLC35D4, NFIB, COL1A2, ITGA8, ATG7, MET, PGS1, CD69, CP, CAPN3, HPSE2, MGLL, ZNF804B, TIMMDC1, RNF185, DNAH2, SLC30A4, ENPP3, C6, SLIT1, RASGRF2,
VTI1A, GRHL2, ITGB3, PRKD2, B4GALT1, ITGA1, RAD51B, PLCG2, CDC123, SHB, TNNI3K, DDC, CACHD1, RPTOR, B3GALNT2, EIPR1, ITGA11, ARK2C, SLCO3A1, SHLD1, TRIM6, POLR1H, SASH1, NR1I2, MAP3K15,
LY6G5B, LOC100128714, OR51E2, RALGAPA2, TYR, RIN2, HNF4G, SFI1, FHOD3, TSPAN5, HMG20A, AHI1, EYS, PYDC1, MS4A6A, FANCA, ZNRF3, LOC339529, PDE4B, FGFR2, STAB1, ANKDD1B, PSMB8, SLC7A8, ETS1,
TYK2, TREM2, DIS3L2, MEG3, FYN, PRMT8, AGPAT3, SUCLG2, TGFBR3, XXYLT1, TRIM40, CR1, GRIK4, CDHR3, ZNF257, MCM8, CTCF, MPRIP, TRIM5, PRKAR2B, SLC12A8, CNNM1, BEND3, EPB41L2, BTG1,
RFC3, CCDC33, LY6G6E, SDK2, TTC12, TCN1, PRC1, ABCF2, GPSM1, MTR, EFCAB6, CASC15, MTSS1, MAD1L1, FARS2, ASAP1, IRAK3, FAM53B, CCN4, SAG, KLHL1, PTGFRN, AAA1, HAVCR1, CALHM2,
BCAM, PARVB, HCG23, CD109, TBX2, ATP6V0A2, CHLSN, AUTS2, LINC00536, PLA2G4A, LDLRAD4, TBC1D31, HRH1, IL1RAP, CCBE1, ATG16L1, PPP1R18, SCN3B, GPHN, RBFOX3, RNF10, UBE2R2, IZUMO1, SLC1A2, CPNE8,
MEGF10, TTC41P, PRR16, GPA33, ATP13A5, PSORS1C2, APOC1P1, RAB3C, IQSEC1, LRMDA, SYNE3, UBE2E2, CIAPIN1, HPCAL1, ARID5B, RPA3, GCSAML, EYA2, NREP, LINC00540, STON2, LOC729911, NOD1, GRM4, NEBL,
DHX33, LHFPL6, RAPGEF1, CLYBL, ADGB, PRKG2, MBNL1, CYP2U1, MYOCD, CD226, TP53INP1, TYW1B, MED27, SHROOM2, HTR7, HOMER3, HIVEP2, PEX5L, WWC1, STAG1, SEMA3F, SIK2, TBC1D1, CACNA1D, DNM2,
STAT4, GLRA3, TMEM131L, PROX2, MYH11, PLD5, LDLRAD3, MDN1, ZNF71, SLC25A26, MYO1H, SCAI, NPHP3-AS1, MTMR10, NPAS2, TMEM120B, BCAT1, CFAP61, CLU, FRMD3, HNMT, CNTN3, ZNF423, SERPINA9, ING3,
PPP1R37, UBAP2, CDH12, IL7R, KIRREL1, MIR100HG, GARRE1, POLR2C, DPP10, LOC100507144, CD96, TMEM135, LPAR3, VARS2, THSD7B, EGFEM1P, COL24A1, ZNF202, ACO1, WDFY4, ASB7, ADAMTSL1, GMDS, SEMA6D, SYT6,
SPATS2L, CCNQ, PHC1, FAM117B, PRDX1, UBASH3A, RAF1, KNG1, STEAP1B, AGR2, CTNNA2, ZFAT, ZFYVE28, PTPDC1, FAM135B, SH3RF1, L3MBTL4, DNAH5, MYO5A, NAV3, ERI3, CHD2, PBX1, CORO2A, GRHL1,
ABI3BP, ZDHHC21, SLC12A9, TNKS2, UMODL1, NR3C2, PRDM2, DNAH7, FRMD4B, HNRNPUL1, B4GALT6, SMARCA2, GRIA3, BCAS3, TH, TRIP6, DNAH9, PTGER3, SRL, LHPP, BRAF, RFTN1, C11orf65, ANGPTL8, SRR,
RPL3L, PLB1, GRAMD1B, ENPEP, EPHA3, OR13D1, PLCB4, TP73, VAT1L, ADARB2, GFRA1, NOL4, EVA1A, TGIF1, NPSR1, KLF7, RPSAP52, IRF6, MVK, CARINH, APP, NRCAM, PTTG1, CEP120, GP6,
AFAP1L1, KCNN3, ENTREP2, COPS9, AGPAT4, ZDHHC19, SPATA17, SGIP1, RUNX2, PTPRR, CACNA1E, STARD13, ARHGAP42, ANXA9, GFRA2, CFAP299, FLJ46010, FBN2, CBLIF, MAK, LOC648987, MLIP, EPHB2, OR4X1, SYBU,
ZHX2, SYNPO, IL12RB1, ASAP3, SPOCK3, ZNF385D, STK10, ZNF329, ANO3, ABTB2, SPRED2, CAPSL, ADAM23, MX2, EGFR, EFCAB8, PLS1, FBLN5, MKLN1, ZNF622, ADAMTS16, COL4A1, KIF11, CDA, RELCH,
C1orf220, LOC400927, ROR1, LINC01587, BMPR1B, LNX1, CDV3, GABRB1, MRPS35, PIGN, CD38, XIRP2, PKD1L1, AFAP1, R3HDM1, GAB3, PNLIPRP2, SORBS2, PAX5, FMN2, GPR160, PREX1, SENP6, LOC100289495, MCM6,
CDH5, DCLK1, ZNF568, HPGDS, SMARCAD1, SLC14A1, TSPAN13, FGD5, TKTL1, ZNF600, FER1L6, PANX1, HCG26, DIP2C, PDSS1, IL18, LINC00347, ABHD3, BRIP1, SLC24A2, DACH1, PDE6C, USP13, BEND5, FLVCR2,
PTPN5, LGI2, GAP43, KCNIP1, IKZF2, LOC643339, GNA14, DMD, CEP128, WDR7, AKAP13, TUBGCP3, WDR86, CHST9, GREM2, DEPTOR, GABRR2, COLEC12, TVP23C-CDRT4, ORMDL1, UBE2D3, FBLN1, LRRC32, ZNF451, MCTP1,
ENPP5, APOLD1, LINC01630, DYSF, CRIM1, ARHGAP31, ZMIZ1, TRMT9B, EDAR, LRP6, LAMC3, ZNF536, TULP4, MYOM3, LOC440600, FBXL7, GRIA4, CPPED1, VKORC1L1, SEMA5B, B3GAT1, DDX31, PHLPP1, HECW1, SPSB1,
PTPRB, SAV1, ARHGEF28, AGAP1, COBL, DPF3, ANGPT2, REPS1, PTPRJ, HS2ST1, ZNF385B, FBN3, ANGPTL4
